Familial Juvenile Parkinsonism
Homo sapiens, DisGeNET, all sources

UMLS: C0752104
Class: Disease or Syndrome

Score 0.3 or more (28):
- PARP1 (poly(ADP-ribose) polymerase 1)
- ALDH1A1 (aldehyde dehydrogenase 1 family member A1)
- ATP1A3 (ATPase Na+/K+ transporting subunit alpha 3)
- DCTN1 (dynactin subunit 1)
- DDC (dopa decarboxylase)
- DRD2 (dopamine receptor D2)
- GBA1 (glucosylceramidase beta 1)
- GDNF (glial cell derived neurotrophic factor)
- GSR (glutathione-disulfide reductase)
- MAPT (microtubule associated protein tau)
- NGF (nerve growth factor)
- PRKN (parkin RBR E3 ubiquitin protein ligase)
- PDYN (prodynorphin)
- PNOC (prepronociceptin)
- POLG (DNA polymerase gamma, catalytic subunit)
- PRKCD (protein kinase C delta)
- PRL (prolactin)
- SLC18A2 (solute carrier family 18 member A2)
- SNCA (synuclein alpha)
- TH (tyrosine hydroxylase)
- PRKRA (protein activator of interferon induced protein kinase EIF2AK2)
- ALDH1A2 (aldehyde dehydrogenase 1 family member A2)
- PARK7 (Parkinsonism associated deglycase)
- ATP13A2 (ATPase cation transporting 13A2)
- HTRA2 (HtrA serine peptidase 2)
- SLC30A10 (solute carrier family 30 member 10)
- PINK1 (PTEN induced kinase 1)
- LRRK2 (leucine rich repeat kinase 2)
